# ATF3_HCT116_hg19_2

Organism: Homo sapiens
Source: Harmonizome dataset ENCODE Transcription Factor Binding Site Profiles
Set type: transcription factor binding site profile
Association: gene-transcription factor binding site profile associations by binding of transcription factor near transcription start site of gene in cell line
Measurement: transcription factor DNA-binding by ChIP-seq

Genes (65):
- LINC00324 (long independently transcribed non-coding RNA 324)
- SLC7A2 (solute carrier family 7 member 2)
- MIR554 (microRNA 554)
- RPA3 (replication protein A3)
- DPP9 (dipeptidyl peptidase 9)
- KNL1 (kinetochore scaffold 1)
- ILF2 (interleukin enhancer binding factor 2)
- ZFAND3 (zinc finger AN1-type containing 3)
- VTRNA1-1 (vault RNA 1-1)
- H4C8 (H4 clustered histone 8)
- METTL26 (methyltransferase like 26)
- VTRNA2-1 (vault RNA 2-1)
- LASP1 (LIM and SH3 protein 1)
- SLC7A11 (solute carrier family 7 member 11)
- FOXO3 (forkhead box O3)
- NCOA7 (nuclear receptor coactivator 7)
- RNASE4 (ribonuclease A family member 4)
- CLDN16 (claudin 16)
- ANG (angiogenin)
- SACM1L (SAC1 like phosphatidylinositide phosphatase)
- PRECSIT (p53 regulated carcinoma associated Stat3 activating long intergenic non-protein coding transcript)
- HMGN4 (high mobility group nucleosomal binding domain 4)
- MIR3648-1 (microRNA 3648-1)
- ALOXE3 (arachidonate epidermal lipoxygenase 3)
- TRIM7 (tripartite motif containing 7)
- PPP6R3 (protein phosphatase 6 regulatory subunit 3)
- RCC2 (regulator of chromosome condensation 2)
- PPBPP2 (pro-platelet basic protein pseudogene 2)
- TMEM259 (transmembrane protein 259)
- MIR676 (microRNA 676)
- HTR7 (5-hydroxytryptamine receptor 7)
- HES7 (hes family bHLH transcription factor 7)
- PRMT5 (protein arginine methyltransferase 5)
- PAMR1 (peptidase domain containing associated with muscle regeneration 1)
- ABI3BP (ABI family member 3 binding protein)
- CECR2 (CECR2 histone acetyl-lysine reader)
- POLG (DNA polymerase gamma, catalytic subunit)
- RMRP (RNA component of mitochondrial RNA processing endoribonuclease)
- LOC643770
- ANKRD1 (ankyrin repeat domain 1)
- KRTAP2-4 (keratin associated protein 2-4)
- RPS29 (ribosomal protein S29)
- B3GNT1
- VTRNA1-2 (vault RNA 1-2)
- NDUFS7 (NADH:ubiquinone oxidoreductase core subunit S7)
- MIR4521 (microRNA 4521)
- MYNN (myoneurin)
- TIA1 (TIA1 cytotoxic granule associated RNA binding protein)
- MIR3687-1
- HCG11 (HLA complex group 11)
- SHF (Src homology 2 domain containing F)
- ROCK1P1 (Rho associated coiled-coil containing protein kinase 1 pseudogene 1)
- CCDC107 (coiled-coil domain containing 107)
- AGBL5 (AGBL carboxypeptidase 5)
- MIR4638 (microRNA 4638)
- LPAR2 (lysophosphatidic acid receptor 2)
- CNGB3 (cyclic nucleotide gated channel subunit beta 3)
- ABCG1 (ATP binding cassette subfamily G member 1)
- HSPA6 (heat shock protein family A (Hsp70) member 6)
- POLR3E (RNA polymerase III subunit E)
- ABT1 (activator of basal transcription 1)
- VTRNA1-3 (vault RNA 1-3)
- SYNPO2 (synaptopodin 2)
- TRIM41 (tripartite motif containing 41)
- MIR760 (microRNA 760)
